Gene set: abnormal ear morphology
Species: Mus musculus (genes given as human orthologs)
Database: Harmonizome dataset MPO Gene-Phenotype Associations
Description: any structural anomaly of any of the structures involved in the ear or vestibular system (Mammalian Phenotype Ontology, MP_0002102)
Link: http://www.informatics.jax.org/searches/Phat.cgi?id=MP:0002102
Set type: phenotype
Association: gene-phenotype associations from phenotyping studies of knockout mice
Measurement: association by various assays depending on phenotype

Genes (348):
ALDH1A2, SLC17A8, BBS1, ITGA8, FOXP2, GNAS, ACTG1, PRKRA, DDR1, BSN, CDKN1B, CELSR1, THRB, SLC26A4, GFI1, ATG5, POU4F3, KITLG, SUN1, SLC26A5, MKS1, FBLN1, COL4A3, SLC12A7, SLC4A11,
NFKB1, MECOM, ACHE, FGFR3, TSHR, EGFR, GABRB3, TGFB2, FREM2, DLX1, CSNK2A1, CLDN14, SOX2, DUOX2, PAX2, KMT2A, TFAP2A, EPS8L2, HESX1, BLOC1S6, FOXP3, RSPO2, KRT10, GRXCR1, FAS,
ELMOD1, HMX1, E2F4, TMC1, KCNQ4, EFNB1, SLC19A2, FIGN, ZEB1, MYO5A, SLITRK6, CRKL, MIR96, PSTPIP2, BCL2, BMP4, SPRY2, TSHZ1, MUC5B, HPS6, ACD, AP3D1, SHH, EMX2, NPTN,
TMIE, CHD7, CHRD, USH1G, RDH10, LRIG3, ATG4B, PITX1, GABRA5, NFIX, MPV17, BLOC1S3, HPS5, LAMC2, PTPRQ, OVOL2, FGF9, CLDN9, TWIST2, FGFR2, OTOA, CDO1, EDARADD, HOXA1, OTOF,
ISL1, CTSV, HAND2, NKX3-2, CHUK, HOXA5, COL11A1, OTOP1, GDF6, SYNJ2, CLIC5, LOXHD1, GAS1, GNA11, MAFB, VANGL2, CLRN1, WDPCP, RND3, FBXO2, LOC102723475, DLX6, CDH23, PRRX1, LRP6,
SPTBN1, WHRN, JAG2, FOLR1, TWSG1, HAPLN1, EIF3C, ESPN, PDZD7, OTX1, ACAN, DLX5, TUB, MITF, GATA3, TCOF1, DVL3, CHRNA9, STRC, PCDH15, CDKN2D, LRP2, MCOLN3, EDNRA, MYO15A,
PAX9, VANGL1, ATF2, ATP2B2, TBX10, PTPN11, BDNF, AP3B1, GJA1, OTOG, BBS4, MSX1, ATP8B1, USH1C, TYRP1, MSX2, NDST1, SFSWAP, BMPER, MYO7A, SF3B2, CLDN11, HES5, TCF15, TRIOBP,
PTK7, HMGA2, LAMA2, FGF20, SFN, SYNE4, PAX3, POLG, MAN2B1, JAG1, KCNJ10, PAX6, IDUA, CACNA1D, NOTCH1, KIT, GLI2, KCNMA1, ATOH1, NR4A3, EYA1, LHFPL5, NABP2, COL11A2, SRRM4,
FUZ, FSCN2, GBX2, HMX2, MSRB3, CSK, TNFRSF11B, PLAU, EFNB2, PAX8, APOE, SEC24B, KDF1, RARA, FOXC2, OSR2, MARVELD2, SLC24A5, PBX1, ANKH, DLX2, ESR2, NAGLU, HOXB2, OCA2,
KCNQ1, GRB2, SALL4, CISD2, ROR2, NGFR, NOXO1, MC1R, RPL38, PHEX, NOX3, UCN, POU3F3, GLI3, TBX1, ATP6V0A4, CHRNA10, TECTA, LMNA, CBL, IFT88, RPL27A, CALCB, HR, MYO3A,
IRF6, S1PR2, LYST, OC90, NCOA3, EPS8, FGF10, LMX1A, ALG10, TSPAN12, FOXI1, TPO, HPS4, TGIF1, HSPG2, PGAP1, EDNRB, NTRK2, SOBP, GPX1, COL1A1, WNT5A, FZD4, EYA4, TECTB,
FBXO11, GJB6, LMO4, HOXA2, CYBA, ZIC3, SOD1, SLC12A6, RDX, BARHL1, DUSP6, SCRIB, HES1, TMPRSS3, SCARB2, NDP, POLH, IGF1, HMX3, BMP5, EDN1, DCHS1, MMP14, KRT2, HTT,
CACNG2, PSAP, COL9A1, THRA, GRID1, SLC1A3, APAF1, BMP7, USH2A, GNAQ, ECE1, NOG, OTX2, FGFR1, NR2F1, NTRK3, CASP3, LRTOMT, CIB2, KAT6B, GSC, MYO6, FOXI3, HIC1, HPN,
NTN1, FAT4, IGF1R, CYS1, SLC30A4, JAK1, FLG, OTOS, SH3PXD2B, HPS1, GABRB2, TBX15, POU3F4, ANP32B, SLC4A7, GSDME, SIX1, FGF3, BLOC1S5, SLC12A2, WDR19, MKKS, ADGRV1
